Organism: Homo sapiens
Source: Human Phenotype Ontology gene annotations

Genes with this phenotype in their diseases (2):
- RASA1 (RAS p21 protein activator 1): Parkes Weber syndrome (ORPHA:90307, occasional)
- SDHD (succinate dehydrogenase complex subunit D): Carcinoid syndrome (ORPHA:100093, occasional)

Further genes annotated to more specific terms (11):
- CORIN (corin, serine peptidase)
- BAG5 (BAG cochaperone 5)
- HADHB (hydroxyacyl-CoA dehydrogenase trifunctional multienzyme complex subunit beta)
- CAPNS1 (calpain small subunit 1)
- LMNA (lamin A/C)
- PSMB9 (proteasome 20S subunit beta 9)
- NRAP (nebulin related anchoring protein)
- TNNT2 (troponin T2, cardiac type)
- TTR (transthyretin)
- GAA (alpha glucosidase)
- MYZAP (myocardial zonula adherens protein)

Phenotype: Abnormal circulating B-type natriuretic peptide concentration
A deviation from the normal circulating concentration of B-type natriuretic peptide (BNP).
Identifier: HP:0031138
Synonyms: Abnormal B-type natriuretic peptide level
Parent terms: is a Abnormal circulating proANP concentration
Child terms with annotated genes: Elevated circulating NT-proBNP concentration (8); Increased circulating brain natriuretic peptide concentration (3)
